# AGGUCGU

Organism: Homo sapiens
Source: miEAA, miRBase Seed family mature

microRNAs (1):
hsa-miR-431-3p
